temporotympanic muscle trigeminal motor cell group
Mus musculus (genes given as human orthologs), Harmonizome dataset Allen Brain Atlas Adult Mouse Brain Tissue Gene Expression Profiles

Set type: tissue
Association: gene-tissue associations by differential expression of gene across tissues
Measurement: gene expression by in situ hybridization

High expression (898):
DCAF5, ADAMTS14, PKN3, CST8, PYGB, UBR7, LMOD2, FLJ22184, IPO11, RHOBTB1, EIF1AD, ZNF274, TOP1MT, ZMYM1, C2CD3, CRYGS, PTHLH, CSAD, FHIP2A, C6orf47, TMEM185A, RNF183, QRSL1, LAMTOR4, ODAD3,
UFD1, BCL2L15, KLHL9, THG1L, HIF1AN, DDX56, CDK1, TAF3, TSEN15, TRAPPC3, PTCD3, MRPL21, TMEM150B, ACSL5, SRPRA, RAMAC, TK1, GPR68, ZNF366, NAA25, GPR34, GIMAP1-GIMAP5, TMEM207, AP5Z1, CISD3,
TAL2, ERI2, TRIAP1, TIMM8A, HCCS, SMIM8, EIF4G2, ECM1, ITPR2, ERBB4, GSC, HDDC2, ASXL1, SNRNP25, BNIP3, COASY, HAPLN4, ASPNAT, ATXN7, MSANTD1, SHCBP1L, STIP1, YEATS2, SARM1, TMEM213,
CMC1, CCR7, CFL2, RPS6KB1, GP2, PHOSPHO1, FUT7, GIGYF2, PRXL2B, KLHL27, NCOA7, PAPPA, IRX3, SMYD4, BCO1, TMEM50B, SSTR3, APOH, CYREN, TSC22D2, POLR1E, MLEC, PEAR1, HARS1, UBE2C,
ISG20L2, CHODL, ZSCAN30, B4GALNT3, GGH, MRPL16, TKTL2, DNAJC8, HAPSTR1, RBM8A, TGFBRAP1, MTAP, NRN1L, ANKIB1, PRRT3, TDRD9, LILRA5, FBXO40, HSPB2, JMJD6, UBAP1, NABP1, UBD, BLTP3A, PRPF19,
ZNF420, PLPP4, ARID1A, ARIH2, EPB41L3, MCOLN3, RNASEH2B, SAMD4A, PFDN1, UFM1, RNF115, APOBR, AIMP1, DNAI7, C6orf120, CCDC102A, THY1, EMID1, TPP2, ANXA9, NHERF2, MTF2, AP2M1, GTF2B, PFN3,
NCBP3, SLC60A2, ZNF266, TIMM10B, MIPOL1, RIOK2, THEM6, EIF1AY, HES6, METTL24, DHRS1, NSMCE2, TXK, EPRS1, ZC3HC1, TSEN2, MYDGF, MGAT3, BEND6, PLA2G12A, CIMIP5, FAM171A2, TUBA1B, L3MBTL4, MTA3,
ENTPD7, C1orf116, DOK7, NHLRC3, PSMD14, SHISA4, PPA2, FBXL18, ATR, NECTIN4, SLC10A7, MAB21L3, NOL12, MYOM2, ZNF654, AARS1, USH2A, PCDHGB5, ATG9A, SKP1, EEA1, GTPBP2, PRMT9, COQ6, KIAA1614,
CYBC1, CNTNAP1, MRPL37, F2RL3, TRMT10C, TMEM202, CCSER2, ACTRT2, GLB1, CHCHD7, SCYL1, EXOC3L4, PLAU, NOG, RABGEF1, CLMB, REEP4, CCR3, CLIC3, TBCB, ANKAR, ATP5MF, ANO4, IL12RB2, RAB38,
GJB5, MMS22L, CYP27B1, HIRIP3, EIF2S3, CAPN1, ZNF212, MED4, SURF2, ZDHHC3, PGAP1, LRIG2, TRABD, TMCC2, DHX57, CDC42BPG, ESYT1, TRIM71, KRTDAP, NR1I3, SMCR8, TAPBP, DFFA, CBX8, DUSP12,
ILRUN, BRI3BP, THRSP, CPM, UPK1A, PSTPIP2, BRICD5, SYDE1, RBPJL, SLC50A1, TYW1, S100A3, MBNL2, MEP1B, ZZZ3, STK32A, IHH, NDUFV2, SLC12A9, CITED2, MOCS3, BCL2L11, CNTNAP4, PCYT1A, FAM8A1,
RHBDD3, MANBA, ATP5IF1, CCR5, DNAJB14, PTTG1, CREB1, SRGAP1, ADORA1, HOGA1, ZFP62, DMP1, NDUFA3, AMPH, EML4, CENPC, SLC38A9, TUBB1, TTC21B, NSD1, TTC9, NOL9, PITRM1, ADAMTSL3, LRP2BP,
TRMT5, NAPG, CADPS, PGLYRP2, PHTF1, ECSCR, FAF1, ABCC10, TSPAN3, CBX4, ENY2, TMEM25, SARNP, JAGN1, FCER1A, COX14, APBA1, PPP2R5E, LYSMD2, SMC1A, SNRNP35, LPIN1, KLHL40, CAMTA1, UBXN2A,
GANC, C11orf52, RSF1, AP1M1, HSD3B2, RASSF10, FERMT3, TMEM121, SF3B4, TRIM56, NINJ1, PNPLA7, STX8, ITGB1BP2, ANGEL1, ARHGAP36, EHBP1, ASB13, ZNF646, CD164L2, HELQ, TMPRSS12, KHDC4, FBRSL1, FBXL9P,
GARS1, ZYX, USP14, TOR1B, SLC45A3, ERMARD, SUPT4H1, SNURF, CDH7, HLF, RTP4, GSR, CCDC154, PNPT1, LRRIQ1, MRAP2, IKBKG, BCL7B, BRAT1, ANTXR2, CCR2, LOC102723545, UTS2, ETHE1, ANXA4,
RAB10, LPAR4, FADS6, FKBP8, RAPGEF1, CD151, CALR, M6PR, PARVA, COTL1, GLYAT, NIPBL, NR1D2, TXN, DLAT, PDGFD, CAPN2, GSS, ATP5PO, PI4K2A, KLHL6, UNKL, SPR, XDH, PROSER1,
CENPQ, AP5S1, UBIAD1, COPS9, TRAF3IP3, PKD2L1, DKK1, EPC2, NCAPD2, SERPINA6, DIS3L, MED23, COQ10A, PCDHB2, DNAJC21, DNMT3L, GPR84, COL5A3, CAVIN3, PELI3, ELP5, CRACR2B, RBAK, GBGT1, PID1,
PAPOLG, ZFAND1, PRADC1, SUCLA2, TANGO2, PTPMT1, CIDEC, TSPO2, FBXO31, TLX1, ACSM2A, HAPLN1, FKBP3, CTIF, MACC1, FGF18, MYADML2, NDST4, PUSL1, ATMIN, RNF216, CRYL1, SPAG9, CTR9, PPP1R3F,
H2AZ1, SSRP1, HSPB1, UTS2B, CDHR3, ATPSCKMT, COLEC10, NCDN, BLNK, ERCC4, EHD1, PWWP3B, HMG20B, DTNB, MAEA, CGRRF1, SSTR5, GP1BA, ITGA9, BCAN, ACSL6, COIL, GLRX, ATG5, MRPS6,
FAAP24, NEK3, SCN3A, CSNK1D, SLC22A12, HSPB8, TBC1D10B, OSTF1, FAM120A, CXCR3, ITFG1, ORAI3, ZNF226, USP48, FBN2, FAM13C, TGFBR2, SCRN3, MTHFD1, TMEM205, PAPOLB, C5orf52, MACROH2A2, DHX38, KIF26B,
SLC25A30, TECR, OSBPL6, CST9L, CARD19, BPIFC, NOL6, CASP14, SMIM7, DPP7, SYNC, COQ3, RAB3IP, ASXL2, SLC41A2, DNAJC9, CENATAC, CEP250, SPDEF, UBLCP1, PEX16, MISP, CEP192, MTHFD1L, PFKM,
AGTPBP1, SPTA1, ASB6, STMN3, AIFM1, TMEM165, NR2C2AP, NDUFB3, DNAJA1, SPA17, MARCHF2, ESPL1, MAP1B, TNFRSF13B, CDS1, CYB5R1, PCDHA12, SVIP, TREX2, STAR, ZGRF1, LYPD5, TCF15, EDF1, HSD17B7,
PSTK, CFAP263, NCK1, CDC42EP1, HNRNPH2, CRHR1, CKLF, KCNK15, SLC19A2, BOD1, ESRP2, IMPA1, C2orf69, IRAK3, KANK4, RALGAPA1, ADTRP, WNT3, FBXL15, GCGR, NUDT15, C18orf54, PLIN3, TMEM101, CDHR5,
PMS2, SOWAHB, PAPSS2, ATP6V0A1, GPR82, AGBL4, AK8, KCNJ14, CDKN3, ABCF1, ATP6V0D2, GPHN, FBXO42, SLC18A3, RFC3, RUVBL1, LRRC1, DDX19B, MVD, SCAMP1, ARFGEF2, FOXR2, SLC68A1, S100B, WDR59,
ABCA9, LCA5L, SIK3, TSSK1B, EHD3, LYPD4, ASF1A, HMOX2, MARVELD3, MTO1, PRDX2, PRDX1, AMDHD2, TNXB, TRPM7, LMAN2, HBP1, CDH23, PACRG, GRAMD1B, MAK16, SUGT1, RILP, WAC, MYH3,
EMC10, FBLN7, ADAM23, LAPTM5, WDTC1, SHE, MUM1, LETM1, PFDN4, RORC, PIP5K1B, JMY, RPL7A, MYO6, DNAJC18, LOC728637, GDAP2, EVI2A, FBXW5, H1-6, SECISBP2, BAZ2A, RND3, TBC1D5, ZNF688,
YBX2, GPR39, DQX1, ART3, FBXO9, ANO6, OTUD6B, PIP4P1, OR7C2, SLC36A4, TBX20, MUTYH, LRFN4, BAX, STX18, SART3, OR4D6, PPP2R2A, TRAF2, NXT1, F9, LITAF, FLT4, CROT, NEFL,
WNK4, SMG6, IL40, CCDC70, TRAPPC11, ETFBKMT, NOX1, PIGZ, RAD1, PRPS2, PMM1, TMEM9B, AQP9, DYNC1I1, LGALS1, NKIRAS2, FBXO3, LAYN, PLSCR3, SLC25A46, TM4SF1, ATP8A2, EIF4G3, NDUFA5, ZNF503,
LRRC8E, NIF3L1, CRYBA2, CTNNAL1, TSPYL4, CD55, GRK2, ZDHHC1, SCAMP2, NIT1, STAC2, CACYBP, KIF6, ZZEF1, GAL3ST1, CCDC182, EHD4, SPRTN, COX6B2, SERPINB1, TMEM43, YWHAQ, FZD9, IREB2, PRSS46P,
ELMO1, EPS15L1, BCKDHB, TMEM222, GPAA1, ULK1, LYNX1, LRRIQ4, PARD3B, RAP1GDS1, FRMPD1, HSD17B12, GZMK, EVPL, TMEM143, TCAIM, RBM18, NUAK1, MYO10, CAST, MKKS, UTP11, ECSIT, SLC25A3, PCOLCE2,
MORC2, CCT3, CHLSN, TADA1, PNPLA3, SLITRK5, ATP8B2, ST6GALNAC4, UBL7, SUPV3L1, ACBD7, EMX2, PBDC1, TFEB, DIO3, REG3A, LEMD2, CSRNP1, SLFN5, EAF1, APOC2, G6PC2, LSS, BET1L, CDHR2,
TEFM, PGK1, LRRC59, TOP1, MMACHC, BLK, CDKN2AIP, DGKI, ZNF454, TAF4B, C1orf159, P2RX6, CWF19L2, IRX2, CXCR6, CCT8L2, PPIG, VGLL4, REEP5, EGFL8, DDX18, B4GALT2, PEX6, HMGXB4, INPP4A,
TPD52L3, BLZF1, SIPA1L2, OARD1, POC5, MORC4, RUFY1, CREB3L2, ATG2A, NUP107, IFT172, CARD9, ANGPTL3, PSENEN, UBE4B, HGSNAT, TMEM242, FGD4, ADAM19, TSLIG3C, TXNIP, CDX4, IQCF5, ARHGEF11, TOGARAM1,
SLC28A1, KLRG1, PAFAH1B3, NOAZFP, TEAD2, AFAP1, MEDAG, SLC45A1, LEPROTL1, RPP14, FAM168B, RALB, NDST2, PAPSS1, EIF2B3, TEX35, ACBD6, XAB2, COX6A1, ZNF691, GOLPH3, CD40LG, ZFTA, SCRN2, INHBB,
APLNR, HAUS3, IFT88, SCN1A, BARX1, PCED1A, GTSE1, ZBTB12, SYNDIG1, COX5A, DNMBP, GRAP, FNBP4, ZNF474, ELL, KRT26, LCP1, TRNP1, TAF1A, MKNK2, C8orf58, KMT2B, ATRX, CAMKMT, MUCL3,
PSMD5, ARMH4, SBNO1, DDA1, CCR9, TREML1, NDUFV1, EEFSEC, SEM1, FAAP20, TSPAN17, HESX1, KIF1C, ORMDL2, ENPEP, ANKRD26, EXOC4, ZNF839, BFAR, CRYBB1, KCTD10, MRPS18A, SLC16A6

Genes (686):
C11orf96, PRPH2, SLC13A4, PHF7, PCDHGA4, CBLL1, SLC35F4, FADS2, CCDC63, OR2V2, BAIAP2L2, LDAF1, SLURP1, SNAP29, FAM217B, XBP1, CEBPE, TBX3, TOE1, MESP2, ZNF428, RAMP2, SLC25A44, SERP2, TNFSF18,
PCCA, NFKBIL1, PLCB3, CNTLN, OSGIN2, ADAM17, ARMC2, FZD4, PPEF1, RIN3, ZC3H12B, IL21R, LIN9, TRUB1, ID2, ARSJ, THBD, SYNGAP1, PITX3, RBM44, NCF2, ACTN1, PCDHGB2, TRIM55, CFAP141,
FGD5, PDCD1, PPIC, SH2D6, SH3RF1, SLC39A6, CCDC27, MMD2, NADK, HACD4, BPIFB2, AUTS2, DUSP2, RBM39, SGSM2, PCLAF, GPR179, OTUB2, SPINT2, IRX1, CYP17A1, KCNG3, TMEM151A, RGSL1, CCND1,
PCDHAC1, GPR142, RSPH3, RNASE2, CLINT1, VRTN, AGAP2, PHF13, GSAP, COL9A3, TMEM109, C10orf71, XKR5, NHERF1, BOC, TTLL10, HSPA12B, SRP68, GTF3C4, MMS19, CYYR1, PKD1L2, RPL30, CRYM, BRIP1,
MCUR1, DTX1, ZNF711, CACNB3, ARPC3, KHSRP, KCND3, GNRH1, ADORA2B, LSP1, MORN1, CLCC1, SSR4, STAG3, BRCC3, DXO, GNAI2, FER, MCM2, TMA7, ZNF25, CCDC90B, MPZL3, CCL25, NHLRC2,
POF1B, PXYLP1, ZNF384, HSPA2, TBC1D21, OSGEP, TMEM64, CCDC97, NLRC4, ZNF513, SYNPO, MTA1, LINGO2, BBOF1, LRRK2, ZNF3, QTGAL, DRC11, PABPC5, AMER3, MANSC4, CELF3, RAD51D, FAM124A, IGLON5,
EPHX3, DRD1, CCNK, RTL4, IHO1, PHF2, NEURL4, BEX4, SOCS3, C12orf60, CDH1, EHHADH, COL8A2, GSX1, FLRT1, TMEM132D, CFAP43, PCK2, CHRNE, CARD6, EHD2, EBI3, LRRC8D, IP6K2, LDHA,
GPR132, DNAH2, LYPD6, MAP3K21, BUB3, BICDL1, ARL6IP5, DRC1, GORASP2, MRGPRG, DCX, DCTN4, PTX3, GATA3, CROCC, CYSLTR2, FAM117B, ZDHHC22, CTDSP1, SLCO6A1, C8orf74, CPNE8, EYA1, ZNF667, GPA33,
MC3R, CCL5, DNAAF6, FBXO17, DAPP1, SLC44A5, PSME3IP1, SESTD1, EIF5A, ZIC2, TESK1, RRAS2, GRB14, MEIOC, RBM15, GUCY1B1, BRINP2, ARHGEF17, NDUFB10, ZDHHC11, SLC10A1, METTL15, OSBPL3, BSX, SENP2,
SRD5A1, PDZRN4, CFAP74, LY86, LMBRD2, TRIP13, VLDLR, STK38, CCDC180, SLC35F1, CFAP91, HEG1, OR2T6, NFYA, ABHD14A, CCDC71L, MMP16, TRIM27, LHFPL1, GATA5, TLN1, LXN, FANCD2OS, ZNF687, NET1,
PSAPL1, CACNA1D, CLK2, SLC16A2, TAF6, CXCL10, C19orf18, KCNA4, KIAA0753, OR6N1, WNT9A, ADGRF5, AVL9, ADH5, AASS, D2HGDH, ZCWPW1, NT5DC3, PSME2, SLC26A3, RMDN3, PLEKHM1, DTX3, SPTSSA, COPZ1,
TFAP2D, BORCS6, BATF2, TUB, GPR19, CHAC1, CCNY, PJA2, NSD3, AP2A2, CDC42EP4, FAM216A, HSD17B14, EID2B, ASCL1, NGRN, CD109, PHETA2, DAPL1, MAP3K8, THAP2, MDM4, ALG10, TET2, CXADR,
TMEM38A, GSTM1, RBL2, PSORS1C2, ZW10, CRHR2, EVX1, LIF, CNTNAP3, ZNF616, RAB12, OIT3, P2RX2, SLC6A20, DSP, CDH11, VSTM4, IFNE, VWA3A, APEX2, FGF16, OSMR, MON1B, AVIL, PSMB10,
TYROBP, STXBP2, KAT8, CRMP1, AHR, RD3, GRIK5, CLPX, RIMS3, METTL2A, PDYN, TM9SF1, TEKT5, SMCO1, NUP153, ELP1, ADORA2A, ALG9, TMEM201, ZBTB7A, SLITRK3, AGR2, DNAJC5B, SLX9, MEX3D,
ABCA12, ABL2, CAPS2, CD2AP, UTS2R, ZNF641, VSIG8, MYO1B, MIER2, GAPT, CPNE2, RNF212, CAMKK2, TSPOAP1, ABCB4, SLC25A19, KLRB1, OSBPL8, UGGT2, GRIA1, SLC25A41, C10orf53, SCARF2, CPNE5, C1QB,
CELF4, IL7R, CGREF1, DDR2, SEMA6C, ADAM10, RRP15, BBS1, PCDHGB4, PRPF18, RPRM, RGL1, RPL35, ARFGAP2, GTF2I, CCNG2, TMEM47, DNAI3, FJX1, NDUFA7, PPP1R14C, CA11, SHISA2, GEMIN4, TCF20,
MTCH1, UNC5D, KMT2A, CPSF4L, NCOA3, CIMIP2B, SAMD12, ZNF76, OR10J5, MLIP, LDB1, OTOA, SMOC2, ANKRD39, OTOG, GPC3, ST6GALNAC2, TSPAN11, FMNL3, CADM2, PPP1R13B, SESN2, AP1G1, GALNT15, ESS2,
SUSD4, STUM, CPSF6, ZFAND3, C5orf15, PEBP4, GRB2, LENG1, HRH3, GLI1, TRAPPC3L, PEA15, CSRNP3, FAF2, IGF1, APOA5, CDK5RAP1, COL9A2, SNX30, C11orf91, UPF1, PEX26, ZNF445, FAM219B, ARK2C,
PRSS42P, LRFN5, SUB1, RPS6KA6, GPAT2, BYSL, RIPK3, TXN2, EIF4E3, CLIC1, ACKR2, NHERF4, YRDC, RBFA, NOD2, DNAH9, CRISPLD1, SH3KBP1, KCTD19, LIPG, LMTK3, SLC35D1, B3GNT3, FBXL19, STK32B,
MDP1, CHL1, SUPT5H, CDK5R1, SMAD2, COL25A1, KRT17, ABL1, FUCA1, FBXL16, TMED1, CLRN3, COA4, SLC25A18, TRIM39, SLC2A13, PRMT2, SH2D1A, NUDCD1, SLC13A2, RCOR2, OR5I1, FKBP5, BICC1, NRXN1,
PMEPA1, CD180, RNF151, PTPRN2, MVP, FUBP3, AK4, ATOH8, BTBD8, RGL3, SP4, SH3BP4, CFAP299, POSTN, HOXD13, SMAD5, OR51I2, MAPK4, GTF3A, NEU1, ZNF512B, ESF1, XYLT2, RTKN2, IL20RA,
ARHGAP31, CASR, KCNK7, LIN7C, PPP1R10, ELOVL2, NECTIN3, CSNK2A2, AADACL4, FSHR, KDM6B, PTPN1, NPRL3, NHLH1, ADCY5, BMP3, CFAP300, SPOCK3, KDM5D, PRKCE, LRRTM1, PADI1, ADAMTS19, LEPR, NLGN2,
NPHP1, TMEM138, C14orf119, FRS2, FMO4, CCDC138, ZC3H7B, FZD3, UNCX, KCTD21, LRCH2, PGPEP1L, CNTN5, UBTD2, CXCL14, FOXL1, RHBDL1, GPR161, HNRNPC, SPMAP2, HDGFL3, PIAS2, FOXC1, HEXB, BMP8A,
RFX2, ZEB1, MARCHF10, PRKG2, PCSK4, LCN12, TP73, LMOD3, LGSN, ITGAM, ANKDD1B, ZER1, ZP1, ZNF804B, CYS1, SEZ6L, PHF3, SPEF1, HCAR1, PAK4, CDCA4, PCDHGA11, RHBDL3, GRIP1, MEIOB,
NT5DC1, FYB1, C2CD4A, FLRT3, SLC1A3, APOL6, COPZ2, IGFALS, RTL5, CPSF7, UNK, PIEZO2, DZIP1L, GATAD2B, BCL3, GALNT18, CACNA2D1, CTTNBP2NL, HUWE1, TMEM212, NAGK, ASAH1, PXMP4, APOA1, OR9Q1,
C1QTNF4, GALR2, SCYL3, ACVR2A, PARP10, OR8D4, SAG, HIPK1, RNF215, NUPR1, PPP1R15B, PEX11B, DPPA2, RHPN1, KRT24, C1orf146, ATRIP, SRD5A3, SLC4A11, HOOK1, SLC16A7, CASP7, NUMA1, C1orf174, MINAR2,
TTLL6, SHPRH, ITPKA, DUSP9, CFAP52, IRF7, B3GNT2, MMP23B, CNKSR2, SEMA4C, KCNQ5, HOXC9, GLCE, LIN52, COL8A1, MFSD2B, CNPY3, OSBP, INAVA, ATXN7L3B, PROX1, TMEM74, MAGEB16, SARAF, PRODH2,
RBFOX2, IL4R, HTR7, DAO, MBOAT2, MEAF6, TEX38, JUNB, MMP21, TNFSF14, MINDY1
